Organism: Mus musculus
Source: Alliance of Genome Resources disease annotations
Evidence codes: IEA electronic annotation; TAS traceable author statement

Associated genes (9):
- Galnt1 (polypeptide N-acetylgalactosaminyltransferase 1): implicated, TAS (Galnt1<tm1.1Jxm>) PMID:25615642
- Mmp2 (matrix metallopeptidase 2): marker via orthology, IEA based on MMP2 (Hsa)
- Lrp5 (low density lipoprotein receptor-related protein 5): marker via orthology, IEA based on LRP5 (Hsa)
- Col1a2 (collagen, type I, alpha 2): implicated via orthology, IEA based on COL1A2 (Hsa)
- Nodal (nodal growth differentiation factor): implicated via orthology, IEA based on NODAL (Hsa)
- Ace (angiotensin I converting enzyme): implicated via orthology, IEA based on ACE (Hsa)
- Tnf (tumor necrosis factor): implicated, TAS (Tnf<Bpsm1>) PMID:26195802
- Htr2b (5-hydroxytryptamine (serotonin) receptor 2B): implicated via orthology, IEA based on Htr2b (Rno)
- Mmp9 (matrix metallopeptidase 9): marker via orthology, IEA based on MMP9 (Hsa)

Further genes annotated to more specific terms (288):
Acad9, Ace2, Acta1, Acta2, Actb, Actc1, Acte1, Actg1, Actl7a, Actl7b, Actl9, Actrt1, Actrt2, Actrt3, Adamts19, Adgrl4, Adm, Adrb1, Agt, Ahr, Alpk3, Ankrd1, Apob, b2b370Clo, Bambi,
Bax, Baz1b, BC051665, Bcl2, Becn1, Bmp10, Bmpr1a, Braf, Bud23, Cacna1c, Cacnb2, Calm3, Capn2, Casp3, Casq2, Cav1, Cav3, Ccn2, Cd209a, Cd209b, Cd209c, Cd209d, Cd209e, Cd36, Cd40lg,
Cfc1, Cited2, Clip2, Cma1, Coa5, Coa6, Col1a1, Col3a1, Corin, Cox15, Cox6b1, Cox6b2, Cs, Csl, Csrp3, Ctf1, Cts3, Cts8, Ctsj, Ctsl, Ctsm, Cyp1a1, Cyp1b1, Cyp2e1, Cyp4f15,
Cyp4f16, Cyp4f37, Dchs1, Des, Dlg4, Dnah5, Dnajc30, Dnmt1, Dock1, Dsp, Dzip1, Edn1, Egfr, Egr1, Eif4h, Elac2, Eln, Eno3, Enpp1, Ephx2, Erbb2, Esr2, Exoc5, Fads2, Fbn1,
Fgf8, Fhl1, Fhod3, Fkbp6, Flna, Flnc, Flt4, Fnip1, Fto, Fzd3, Fzd9, Gapdh, Gapdhrt, Gapdhrt2, Gata4, Gata5, Gata6, Gja1, Gja5, Gsn, Gtf2i, Gtf2ird1, Gtpbp3, H2-Aa, H2-Ab1,
H2-D1, H2-Eb1, H2-Eb2, H2-K1, H2-L, H2-M10.1, H2-M10.2, H2-M10.4, H2-M2, H2-M3, H2-Q1, H2-Q10, H2-Q2, H2-Q4, H2-Q6, H2-Q7, H2-Q8, H2-T23, Hey2, Hira, Hmox1, Hras, Hspd1, Icam1, Ift88,
Igf1, Igf1r, Igfbp7, Ighe, Il10, Il6, Inhba, Invs, Jag1, Jarid2, Jph2, Klhl24, Klhl41, Kras, Lamp2, Lat2, Lef1, Lgals3, Limk1, Limk2, Lmna, Lox, Lztr1, Map1lc3a, Map3k7,
Mbl2, Meis2, Mgp, Mir210, Mir451a, Mks1, Mmp1a, Mmp1b, Mthfd1, Mthfr, Mtpn, Mybpc3, Myh1, Myh13, Myh15, Myh2, Myh3, Myh4, Myh6, Myh7, Myh7b, Myh8, Myl10, Myl2, Myl3,
Myl7, Myl9, Mylpf, Myo6, Myoz2, Mypn, Ncf1, Ndufa7, Ndufs2, Nexn, Nf1, Nfatc1, Nkx2-5, Nmnat2, Nop2, Nos3, Notch1, Nppa, Nppb, Nppc, Nras, Nrp1, Nsun5, Ntf3, Ogt,
Orai1, Orai2, Orai3, Pepd, Phc1, Pkd1, Plau, Pld1, Pld2, Pln, Popdc1, Ppp3cb, Prkag2, Pth, Ptpn1, Ptpn11, Raf1, Rbpj, Rcc1l, Retn, Rfc2, Rfc5, Robo4, Sco1, Sco2,
Sdhd, Sele, Sh3pxd2b, Slc25a31, Slc25a4, Slc25a5, Smad6, Snai1, Socs1, Sos1, Sp7, Src, Stim1, Stim2, Tbx1, Tbx20, Tcap, Timp2, Tnfrsf11b, Tnnc1, Tnni3, Tnnt2, Tpm1, Trim63, Trmt5,
Tshr, Ttn, Twist1, Ucn, Vcam1, Vcl, Vdr, Vwf, Wdr1, Xirp1, Zeb1, Zeb2, Zfpm2

Disease: heart valve disease
A heart disease involving one or more of the four valves of the heart (the aortic and mitral valves on the left and the pulmonary and tricuspid valves on the right).
Identifier: DOID:4079
Synonyms: heart valve diseases; Valvular Heart Disease; Valvular Heart Diseases
Parent terms: is a heart disease
Child terms with annotated genes: tricuspid valve disease (2); rheumatic heart disease (31); pulmonary valve disease (35); mitral valve disease (30); aortic valve disease (208); Heart Valve Prolapse (26); Cardiac Valvular Dysplasia (3)
